Gene list: paralytic squint
Species: Homo sapiens
Database: Harmonizome dataset DISEASES Text-mining Gene-Disease Association Evidence Scores
Set type: disease
Association: gene-disease associations from automated text-mining of biomedical literature
Measurement: association by text-mining

Genes (8):
SSNA1 PHOX2A KIF21A FUT2 PPT1 CADM1 PTCH1 PRL
